Organism: Mus musculus (genes given as human orthologs)
Source: Harmonizome dataset ENCODE Transcription Factor Binding Site Profiles
Set type: transcription factor binding site profile
Association: gene-transcription factor binding site profile associations by binding of transcription factor near transcription start site of gene in cell line
Measurement: transcription factor DNA-binding by ChIP-seq

Genes (2163):
AACS, AAMDC, AARSD1, AASDH, AASDHPPT, ABCA2, ABCB4, ABCB8, ABCC10, ABCE1, ABCF2, ABCG1, ABHD11, ABHD13, ABI1, ABRACL, ABRAXAS1, ACAD8, ACBD5, ACER3, ACIN1, ACO1, ACOT13, ACOT2, ACOT7,
ACOT8, ACOT9, ACSL1, ACSL3, ACSL5, ACSS1, ACTB, ACTG1, ACTMAP, ACTN3, ACTN4, ACTR1A, ACTR2, ACTR3, ACTR5, ACYP2, ADAT2, ADCY6, ADD1, ADH5, ADIPOR1, ADISSP, ADK, ADPGK, ADPRH,
ADRB2, ADSS1, ADSS2, AFF1, AFTPH, AGA, AGAP3, AGBL5, AGER, AGGF1, AGPAT4, AGPAT5, AHCTF1, AHCY, AHSA1, AIMP2, AIRIM, AK2, AKAP1, AKAP8, AKAP8L, AKR1A1, AKT1, ALAD, ALDH16A1,
ALDH3A2, ALDOA, ALG10B, ALG11, ALG13, ALG2, ALG3, ALG6, ALG8, ALG9, ALKBH1, ALKBH8, ALOX5AP, AMD1, AMD1P2, AMDHD2, AMN1, ANAPC1, ANAPC10, ANAPC13, ANAPC16, ANAPC5, ANGPTL6, ANKFY1, ANKHD1,
ANKLE1, ANKMY2, ANKRD10, ANKRD11, ANKRD13A, ANKRD13C, ANKRD24, ANKRD26, ANKRD49, ANLN, ANO6, ANP32E, ANXA5, AP1AR, AP1S2, AP3M1, AP4M1, APBB1IP, APBB3, APC, APEX1, APEX2, APIP, APLF, APLP2,
APOOL, APPBP2, AQP1, ARAF, ARB2A, ARF1, ARF4, ARF6, ARFGAP1, ARFGAP2, ARHGAP12, ARHGAP18, ARHGAP19, ARHGDIB, ARHGEF25, ARID2, ARID4B, ARIH1, ARIH2, ARL15, ARL2, ARL3, ARL4A, ARL6IP1, ARL6IP6,
ARL8A, ARMC1, ARMC8, ARMC9, ARNT, ARPC4, ARRB1, ARRDC2, ARRDC3, ARSA, ARSG, ASB1, ASCC1, ASCC3, ASF1A, ASF1B, ASH2L, ASNS, ASRGL1, ASTE1, ASXL2, ATAD1, ATAD2, ATAD2B, ATAT1,
ATF1, ATF2, ATF4, ATF5, ATF7, ATF7IP, ATG4D, ATG5, ATG9B, ATIC, ATL3, ATOX1, ATP10D, ATP11C, ATP13A1, ATP13A3, ATP1B2, ATP1B3, ATP2A2, ATP5F1A, ATP5F1B, ATP5F1C, ATP5IF1, ATP5MC1, ATP5MC2,
ATP5MC3, ATP5MG, ATP5PF, ATP5PO, ATP6AP1, ATP6AP2, ATP6V0C, ATP6V1B2, ATP6V1D, ATP6V1F, ATP7B, ATP9B, ATPSCKMT, ATRAID, ATRNL1, ATXN3, ATXN7L3, AURKA, AURKB, AVPI1, AZIN1, B2M, B3GALNT2, B3GALT4, B3GNT2,
B4GALNT1, B4GALT3, B9D2, BABAM2, BAG3, BAIAP2, BANF1, BANP, BAP1, BARD1, BAZ1A, BAZ2B, BBX, BCAT2, BCKDHA, BCL10, BCL11A, BCL2, BCLAF1, BCLAF3, BHLHE40, BICD1, BIRC2, BIRC3, BKGD,
BLCAP, BLM, BLOC1S3, BMPR2, BMS1, BNIP3, BOD1L1, BOLA1, BOLA2, BORA, BORCS7, BRAT1, BRCA2, BRD10, BRD2, BRD8, BRI3BP, BRIX1, BRWD3, BST2, BTBD10, BTBD9, BTD, BTF3, BTF3L4,
BTG1, BTG2, BTG3, BTK, BUB3, BZW2, C11orf24, C11orf58, C11orf71, C12orf43, C12orf57, C12orf60, C14orf119, C14orf93, C15orf61, C16orf54, C18orf32, C19orf44, C19orf53, C1D, C1GALT1, C1orf159, C1orf162, C1orf174, C1orf53,
C1orf74, C21orf91, C2CD3, C2orf42, C2orf68, C2orf69, C2orf76, C5orf24, C5orf34, C6orf62, C7orf25, C8G, C8orf82, C9orf40, CA1, CA2, CA9, CAB39L, CABIN1, CACNB1, CACUL1, CACYBP, CAGE1, CALHM2, CALM1,
CALM2, CALM3, CALR, CALR3, CALU, CAND1, CANX, CAP1, CAPG, CAPN10, CAPN7, CAPRIN1, CAPRIN2, CAPZA1, CARD19, CARF, CARS2, CASP3, CASP7, CASP8, CASP9, CAT, CBL, CBLL1, CBR4,
CBX3, CBX5, CCAR1, CCDC107, CCDC146, CCDC15, CCDC171, CCDC174, CCDC18, CCDC25, CCDC47, CCDC59, CCDC6, CCDC61, CCDC62, CCDC71L, CCDC77, CCDC78, CCDC9, CCDC97, CCNB1, CCNB1IP1, CCND2, CCNF, CCNI,
CCNL1, CCNL2, CCNQP1, CCNT1, CCNT2, CCNYL1, CCT2, CCT3, CCT4, CCT5, CCT6A, CCT6B, CCT7, CCT8, CD151, CD164, CD24, CD274, CD2BP2, CD37, CD44, CD46, CD47, CD48, CD68,
CD81, CDC123, CDC14A, CDC14B, CDC20, CDC25A, CDC25C, CDC26, CDC40, CDC42EP4, CDC42SE1, CDC45, CDC6, CDCA3, CDCA5, CDCA7, CDCA7L, CDCA8, CDIN1, CDIP1, CDK1, CDK11B, CDK12, CDK13, CDK19,
CDK2, CDK5RAP1, CDK5RAP3, CDK7, CDK8, CDKAL1, CDKL3, CDKL4, CDKN1B, CDKN2A, CDKN2D, CDNF, CDPF1, CDR2, CDT1, CEBPB, CECR2, CENPA, CENPI, CENPK, CENPN, CENPO, CENPT, CENPU, CENPW,
CEP152, CEP295, CEP44, CEP57, CEP57L1, CEP63, CEP76, CEP83, CEP85, CEP89, CEP95, CEP97, CERS2, CERT1, CETN3, CFAP418, CFL1, CFLAR, CGRRF1, CHAC2, CHCHD10, CHCHD2, CHCHD4, CHCHD5, CHD1L,
CHD2, CHD8, CHEK2, CHERP, CHKB, CHML, CHMP2A, CHMP3, CHMP7, CHORDC1, CHPF2, CHRAC1, CHST12, CHTF8, CIAO2A, CIAO2B, CIAPIN1, CIART, CIC, CIMAP2, CIRBP, CISD2, CIT, CITED2, CITED4,
CKAP2L, CKLF, CKS1B, CKS2, CLCN3, CLCN4, CLDN6, CLEC2D, CLHC1, CLIC1, CLINT1, CLK1, CLK2, CLK4, CLN8, CLPTM1, CLPX, CLSPN, CLTA, CLTC, CMAS, CMC2, CMPK1, CMTM7, CNBD2,
CNBP, CNOT4, CNOT6L, CNOT8, CNPY3, CNST, CNTROB, COASY, COG5, COIL, COMMD5, COP1, COPA, COPS2, COPS3, COQ10A, COQ3, COQ7, COQ9, COX10, COX11, COX14, COX15, COX17, COX18,
COX20, COX5A, COX6B2, COX7A2, COX7B, COX7C, COXFA4, CPEB2, CPOX, CPPED1, CPSF2, CR1L, CRAT, CREBZF, CREG1, CRIP1, CRIP2, CRK, CRY2, CRYL1, CSDE1, CSE1L, CSK, CSNK2A1, CSRP1,
CSTA, CSTF1, CSTF2, CTBP1, CTBP2, CTC1, CTDNEP1, CTDP1, CTDSPL2, CTH, CTNNA3, CTNNB1, CTNNBL1, CTNND1, CTSC, CTSL, CUEDC2, CUL1, CUL4A, CUTA, CUTC, CUX1, CWC15, CWF19L2, CXCL8,
CXorf38, CYB5D1, CYCS, CYP2U1, CYREN, D2HGDH, DANCR, DAPK3, DAPP1, DARS1, DAZAP2, DBI, DBNL, DBP, DCAF10, DCAF11, DCAF17, DCAF6, DCAF8, DCK, DCLRE1A, DCP2, DCTN6, DCUN1D5, DDB1,
DDB2, DDIAS, DDIT3, DDIT4, DDOST, DDRGK1, DDX1, DDX20, DDX21, DDX23, DDX25, DDX39A, DDX39B, DDX3X, DDX3Y, DDX42, DDX5, DDX56, DDX6, DEDD2, DEF6, DEK, DELE1, DENND4A, DENND4B,
DENND4C, DERL1, DERL2, DESI2, DGAT2, DGCR8, DGUOK, DHCR7, DHFR, DHODH, DHPS, DHX15, DHX9, DIS3, DIS3L, DKC1, DLEU2, DLST, DLX1, DMAC2, DMAC2L, DMTF1, DNAJA1, DNAJA3, DNAJB1,
DNAJB11, DNAJB12, DNAJB14, DNAJB2, DNAJB4, DNAJB6, DNAJC19, DNAJC2, DNAJC21, DNAJC5, DNAJC8, DNASE1L1, DNASE2, DNM1L, DNMT1, DOCK2, DOCK9, DOK2, DPH3, DPH5, DPH6, DPH7, DPM1, DPM3, DPP4,
DPY19L1, DR1, DRC8, DRC9, DRG1, DSCC1, DTL, DTWD1, DTWD2, DTX2, DTX3L, DTYMK, DUS3L, DUS4L, DUSP1, DUSP11, DUSP12, DUSP2, DUSP6, DUT, DYM, DYNLL1, E2F1, E2F3, E2F7,
EAF1, EAPP, EARS2, EBAG9, EBP, EBPL, ECD, ECE2, ECH1, ECI1, ECM1, ECPAS, ECT2, EED, EEF1A1, EEF1AKMT2, EEF1B2, EEF1E1, EEF1G, EEF2, EGLN2, EGLN3, EGR1, EIF1, EIF1AD,
EIF1AX, EIF2A, EIF2B1, EIF2B3, EIF2B4, EIF2S1, EIF2S2, EIF3A, EIF3B, EIF3E, EIF3I, EIF3K, EIF4A1, EIF4A2, EIF4A3, EIF4B, EIF4E, EIF4E2, EIF4EBP1, EIF4G2, EIF4G3, EIF4H, EIF5, EIF5A, EIF5B,
EIF6, ELAC2, ELF1, ELK4, ELL, ELMO3, ELMOD3, ELOVL3, ELP5, ELP6, EMC10, EMC4, EMC7, EME1, EMP3, EMSY, ENO1, ENOPH1, ENSA, ENY2, EP400, EPB41, EPC1, EPM2AIP1, EPN1,
EPOR, EPRS1, ERCC3, ERCC4, ERCC6, ERCC6L, ERCC6L2, ERI1, ERMAP, ERMARD, ERMP1, ERP29, ESCO2, ESPL1, ESYT2, ETAA1, ETF1, ETFB, ETFBKMT, ETS2, EWSR1, EXO5, EXOC7, EXOC8, EXOSC1,
EXOSC4, EXOSC5, EZH2, EZR, FAAP24, FADD, FADS2, FAM111A, FAM120A, FAM120AOS, FAM133B, FAM13B, FAM149B1, FAM168B, FAM185A, FAM193A, FAM220A, FAM53A, FAM53C, FAM76B, FANCF, FANCL, FARSA, FASN, FAU,
FBL, FBXL12, FBXL15, FBXL9P, FBXO22, FBXO30, FBXO47, FBXO48, FBXO5, FBXO7, FBXO8, FBXW2, FBXW5, FBXW9, FCHSD1, FDX2, FDXR, FEM1A, FEM1B, FEM1C, FERMT3, FERRY3, FGF18, FGF19, FGFBP3,
FGFR1OP2, FHIP2A, FICD, FIGNL1, FKBP2, FKBP7, FLCN, FLI1, FLNA, FLNB, FLOT1, FLVCR1, FMC1, FNBP4, FNTB, FOCAD, FOS, FOSL2, FOXRED1, FOXRED2, FRAT1, FRAT2, FRYL, FTH1, FTL,
FTSJ3, FUBP1, FUS, FUT8, FXN, G3BP1, G6PC3, GABARAP, GABPA, GABPB2, GADD45A, GADD45B, GADD45G, GAK, GALK2, GAMT, GANAB, GANC, GAPDH, GARIN5A, GART, GAS5, GATA1, GATAD2A, GATB,
GBE1, GCLM, GCN1, GDF15, GDF3, GDI2, GEMIN2, GEMIN6, GFI1B, GFM2, GFPT1, GFPT2, GGNBP2, GGPS1, GHITM, GIGYF2, GIN1, GIT2, GK5, GLA, GLG1, GLMP, GLO1, GLRX, GLS,
GLUL, GLYR1, GMNN, GMPPA, GMPPB, GMPR2, GMPS, GNAI3, GNB1L, GNL3, GNL3L, GOLGA2, GOLGA7, GOLIM4, GOLPH3L, GOT1, GP5, GPATCH11, GPATCH2L, GPATCH3, GPBP1L1, GPN2, GPR19, GPS2, GPX1,
GRK4, GRK5, GRPEL2, GSK3A, GSK3B, GSPT1, GSR, GSTCD, GSTO1, GSTP1, GSTT2, GTF2A1, GTF2A2, GTF2B, GTF2E1, GTF2F1, GTF2H3, GTF2I, GTF3C2, GTF3C6, GXYLT1, GYPA, GZF1, GZMM, H1-1,
H1-2, H1-3, H1-4, H1-5, H2AC1, H2AC11, H2AC12, H2AC13, H2AC14, H2AC15, H2AC20, H2AC21, H2AC25, H2AC4, H2AC6, H2AC7, H2AC8, H2AJ, H2AX, H2AZ1, H2BC1, H2BC11, H2BC12, H2BC13, H2BC14,
H2BC15, H2BC17, H2BC21, H2BC26, H2BC27P, H2BC3, H2BC4, H2BC6, H2BC7, H2BC8, H2BC9, H2BP2, H3-3A, H3-3B, H3C1, H3C10, H3C11, H3C2, H3C3, H3C4, H3C6, H3C7, H3C8, H4C1, H4C11,
H4C12, H4C13, H4C14, H4C16, H4C2, H4C3, H4C4, H4C6, H4C8, H4C9, H6PD, HACL1, HADHA, HADHB, HAGHL, HARS1, HARS2, HAUS1, HAUS2, HAUS3, HAUS4, HAX1, HBB, HCFC1, HCFC1R1,
HDAC7, HDDC2, HDGF, HDLBP, HEATR3, HEATR5A, HEATR5B, HECTD4, HELLS, HERPUD1, HES6, HEXIM1, HEXIM2, HGH1, HIBCH, HIF1A, HIF3A, HIGD1A, HIGD2A, HIKESHI, HINT1, HIRIP3, HIVEP1, HJURP, HK2,
HLA-A, HLA-DMA, HMG20A, HMGA1, HMGB1, HMGB2, HMGCL, HMGCR, HMGN5, HMGXB3, HMMR, HMOX1, HNRNPA0, HNRNPA1, HNRNPA2B1, HNRNPA3, HNRNPAB, HNRNPC, HNRNPDL, HNRNPF, HNRNPH1, HNRNPH2, HNRNPH3, HNRNPK, HNRNPL,
HNRNPM, HNRNPR, HNRNPU, HNRNPUL1, HNRNPUL2, HOOK2, HOXC10, HP1BP3, HPRT1, HPS6, HS2ST1, HSCB, HSD17B12, HSD17B7, HSF2BP, HSP90AA1, HSP90AB1, HSP90B1, HSPA13, HSPA14, HSPA2, HSPA4, HSPA5, HSPA8, HSPA9,
HSPB6, HSPD1, HSPE1, HSPH1, HUWE1, HYCC1, HYLS1, HYPK, IARS1, IBA57, IBTK, ICAM1, ICAM4, ICAM5, ICMT, ID1, ID2, IDH3G, IDUA, IER2, IER3, IER3IP1, IER5, IFFO1, IFI35,
IFNGR1, IFRD1, IFRD2, IFT27, IGFBP4, IK, IKZF1, IL18BP, IL4, IL4I1, ILF2, ILF3, IMMT, IMP3, IMPACT, IMPDH2, INAFM1, INCENP, ING1, ING2, ING5, INO80, INO80C, INO80E, INPP5D,
INPP5F, INSIG1, INSL6, INTS12, INTS13, INTS2, INTS3, INTS6, INTS7, IP6K1, IPO7, IPO8, IPPK, IQCC, IRAG2, IRAK1BP1, IRAK2, IRF2BP2, IRGM, IRS2, ISCA1, ISCA2, ISG20, ISG20L2, IST1,
ISY1, ITFG1, ITFG2, ITGA4, ITGAV, ITPKB, ITPR1, ITPRIP, IVNS1ABP, IWS1, JADE1, JKAMP, JPT1, JPX, JTB, JUNB, JUND, KANSL1, KANSL2, KAT14, KAT7, KAZALD1, KBTBD3, KCNK5, KCNN4,
KCNQ1OT1, KDM2A, KDM4A, KDM4D, KDM5A, KDM6A, KDM8, KDSR, KEAP1, KHDC4, KHDRBS1, KHK, KHSRP, KICS2, KIF11, KIF18A, KIF20A, KIF20B, KIF22, KIF23, KIF24, KIF2A, KIF2C, KIFC1, KIN,
KLC4, KLF1, KLF10, KLF11, KLF13, KLF16, KLF6, KLF7, KLHL17, KLHL27, KLHL28, KLHL42, KMT2E, KNL1, KNTC1, KPNA1, KPNA2, KPNB1, KRCC1, KRI1, KRTCAP2, KSR1, L2HGDH, L3HYPDH, L3MBTL2,
LACTB2, LAMTOR1, LAMTOR2, LAMTOR4, LARP1, LARP4B, LARP7, LARS1, LAS1L, LBR, LCMT2, LDHA, LDLR, LENG1, LEPROT, LETM2, LGALS1, LGALS7, LIAS, LIG4, LIN7C, LMBR1L, LMF2, LMLN, LMNA,
LNPEP, LNPK, LOC100129361, LOC102288414, LOC646862, LONRF1, LPXN, LRP10, LRRC24, LRRC28, LRRC39, LRRC41, LRRC57, LRRC75A, LRSAM1, LRTOMT, LRWD1, LSM12, LSM7, LUC7L, LUC7L2, LUC7L3, LYL1, LYN, LYRM7,
LYSMD1, LYSMD3, LZIC, LZTR1, M6PR, MAD1L1, MAD2L1, MAD2L1BP, MAEA, MAGEB3, MAIP1, MAK16, MALAT1, MAML1, MAN1B1, MANF, MAP1LC3B, MAP2K2, MAP2K7, MAP3K10, MAP3K12, MAP3K6, MAP3K7, MAP4K1, MAPDA,
MAPK1, MAPK1IP1L, MAPKAP1, MAPRE1, MARCHF3, MARCHF6, MARCKSL1, MARS2, MASTL, MAT2A, MAT2B, MATR3, MAVS, MAZ, MBD3, MBD5, MBD6, MBLAC1, MBNL1, MBTPS1, MCAT, MCCC2, MCL1, MCM10, MCM3,
MCM4, MCM5, MCM6, MCM7, MCM9, MDC1, MDH2, MDN1, MED1, MED13, MED14, MED16, MED17, MED18, MED21, MED22, MED29, MED30, MED7, MEN1, MEPCE, MESD, METAP1, METAP1D, METAP2,
METRN, METTL15, METTL16, METTL25, METTL2A, METTL3, METTL5, METTL6, METTL8, METTL9, MEX3C, MFAP1, MFF, MFSD11, MFSD12, MFSD2B, MGAT2, MGME1, MIA2, MICOS13, MID1IP1, MIMS1, MINDY1, MINPP1, MIPOL1,
MIR106B, MIR130B, MIR142, MIR150, MIR17, MIR17HG, MIR18A, MIR191, MIR19A, MIR20A, MIR21, MIR22HG, MIR25, MIR301B, MIR3064, MIR345, MIR423, MIR425, MIR7-1, MIR92A1, MIR93, MIRLET7D, MIRLET7I, MIS12, MKI67,
MKKS, MLEC, MLH1, MLLT11, MMACHC, MMADHC, MMD, MMS22L, MND1, MOAP1, MOB1A, MOB1B, MOCS3, MOGS, MON1B, MORC3, MPC2, MPDU1, MPHOSPH9, MPLKIP, MPP7, MPPE1, MPV17, MPZL1, MRE11,
MRFAP1, MRM1, MROH1, MRPL1, MRPL12, MRPL13, MRPL15, MRPL16, MRPL18, MRPL2, MRPL24, MRPL27, MRPL36, MRPL4, MRPL48, MRPL49, MRPL50, MRPL51, MRPL55, MRPL57, MRPS18B, MRPS21, MRPS28, MRPS35, MRPS9,
MSH3, MSH4, MSH6, MSL2, MSL3, MSTO1, MTA2, MTARC2, MTBP, MTCH2, MTDH, MTERF1, MTF2, MTFP1, MTFR1, MTFR2, MTG1, MTHFD1L, MTHFSD, MTIF2, MTMR12, MTMR2, MTMR3, MTMR4, MTRF1,
MTRFR, MTTP, MTX1, MUC13, MUS81, MXD4, MYBBP1A, MYBL2, MYC, MYG1, MYL12A, MYL6, MYLIP, MYO19, MYO1C, MYO1G, MYPOP, MZT1, MZT2A, N4BP2, NAA16, NAA38, NABP1, NACA, NACC1,
NADK2, NADSYN1, NANP, NAP1L1, NAP1L4, NAPEPLD, NARF, NARS1, NARS2, NASP, NAT10, NAT8, NCAPD2, NCAPG, NCAPH, NCAPH2, NCK1, NCOA1, NCOA3, NCOA4, NCSTN, NDEL1, NDFIP1, NDOR1, NDRG1,
NDUFA10, NDUFA12, NDUFA13, NDUFA2, NDUFA6, NDUFA7, NDUFAF3, NDUFB10, NDUFB11, NDUFB2, NDUFB4, NDUFB9, NDUFC2, NDUFS1, NDUFS5, NDUFS8, NDUFV3, NEAT1, NEDD1, NEDD8, NEIL1, NEK11, NEK2, NEK4, NEK8,
NELFA, NEMF, NF2, NFAM1, NFATC2IP, NFE2L1, NFE2L2, NFKBIA, NFS1, NFU1, NFYA, NFYB, NGDN, NHLRC2, NKIRAS1, NKRF, NKTR, NMI, NMNAT1, NMRAL1, NOA1, NOL10, NOL12, NOLC1, NOM1,
NOP10, NOP14, NOP16, NOP53, NOP56, NOP58, NOSIP, NPC2, NPM1, NPTN, NR1D2, NR1H2, NRARP, NRBF2, NRROS, NSA2, NSRP1, NSUN3, NSUN4, NT5C3A, NT5DC1, NTMT1, NUB1, NUCKS1, NUCLEOLIN,
NUDCD1, NUDCD2, NUDT2, NUDT21, NUDT5, NUDT6, NUDT8, NUFIP2, NUP153, NUP210, NUP50, NUP54, NUP58, NUP62, NUP85, NUP88, NUSAP1, NXF1, NXPE4, OARD1, OAT, OCIAD1, ODAD3, ODC1, ODF2,
ODR4, OGA, OGDH, OGFOD1, OGFOD2, OIP5, OMA1, OPA3, ORAI1, ORAI2, ORAI3, ORC1, ORC4, ORC5, ORC6, ORMDL2, OSBP, OSBPL8, OSGEP, OSM, OST4, OSTC, OTOS, OTUB1, OTULIN,
OVGP1, OXNAD1, P2RX4, P2RY1, P4HA1, P4HB, PA2G4, PABIR1, PABPC1, PABPN1, PABPN1L, PACS2, PADI3, PAF1, PAGR1, PAICS, PAIP2, PALS1, PAM16, PAN2, PAN3, PANK1, PANK3, PANK4, PAPSS1,
PARG, PARN, PARP16, PARP9, PARS2, PATZ1, PAXBP1, PAXIP1, PBRM1, PCBP1, PCBP2, PCCB, PCED1A, PCID2, PCIF1, PCLAF, PCM1, PCMT1, PCNA, PCNP, PCNT, PCP2, PCSK9, PCYOX1L, PDCD11,
PDCD2, PDCD6, PDCD7, PDE12, PDE4A, PDHX, PDIA4, PDIK1L, PDP2, PDS5A, PDSS2, PDXK, PEAK1, PELI1, PET117, PEX11B, PEX12, PEX3, PFKFB1, PFKFB4, PFKM, PFKP, PGD, PGGT1B, PGRMC1,
PHETA2, PHF12, PHF7, PHF8, PHIP, PHKB, PHKG2, PHLDA2, PHLPP1, PHOSPHO1, PHPT1, PHTF1, PHYKPL, PI4KB, PIBF1, PIF1, PIGA, PIGG, PIGL, PIGN, PIGQ, PIGW, PIGY, PIH1D1, PIK3R2,
PITPNB, PKD2L2, PKLR, PKM, PKMYT1, PKNOX1, PLA2G15, PLA2G6, PLEK, PLEKHA4, PLEKHA6, PLEKHF2, PLEKHJ1, PLK4, PMAIP1, PMEL, PMF1, PMM2, PMS2, PMVK, PNISR, PNN, PNO1, PNP, PNPLA8,
PNRC1, PNRC2, POLD1, POLDIP3, POLE4, POLG2, POLI, POLK, POLM, POLN, POLR1A, POLR2A, POLR2B, POLR3C, POLR3GL, POLR3K, POM121, PON2, POP1, POP7, POR, POT1, PPAN, PPAT, PPCDC,
PPIA, PPID, PPIG, PPIL3, PPIP5K2, PPM1A, PPM1B, PPM1D, PPM1G, PPME1, PPP1CA, PPP1CC, PPP1R10, PPP1R15A, PPP1R15B, PPP1R8, PPP2R1A, PPP2R1B, PPP2R3C, PPP2R5A, PPP2R5C, PPP2R5D, PPP4C, PPP5C, PPP6R1,
PPP6R2, PPRC1, PPWD1, PQBP1, PRADC1, PRAF2, PRC1, PRCP, PRDX1, PRDX3, PRDX4, PRDX5, PRIMPOL, PRKAG1, PRKCSH, PRKDC, PRMT1, PRMT2, PRMT2IP, PRMT5, PRMT7, PRNP, PRODH, PRORP, PRPF18,
PRPF3, PRPF38A, PRPF38B, PRPF4, PRPF40A, PRPF6, PRR11, PRR14, PRRC2C, PRRG2, PRRT2, PRUNE1, PSAT1, PSD, PSEN1, PSKH1, PSMA3, PSMA4, PSMA5, PSMA6, PSMB2, PSMB4, PSMB5, PSMB9, PSMC2,
PSMC5, PSMD12, PSMD2, PSMD4, PSMD5, PSME3, PSMG2, PSPC1, PSPH, PTBP1, PTCD3, PTEN, PTGES3, PTGR2, PTMA, PTP4A1, PTPA, PTPN12, PTPN7, PTPRVP, PTRH2, PTRHD1, PTTG1, PTTG1IP, PUF60,
PUM1, PUM2, PUM3, PURB, PURG, PUS3, PWWP2A, PYCARD, PYGB, PYGL, PYGO2, QARS, QRICH1, QTGAL, QTRT1, R3HCC1L, RAB11B, RAB18, RAB29, RAB30, RAB33B, RAB38, RAB3A, RAB5B, RAB6A,
RABAC1, RABGAP1L, RABGEF1, RABGGTB, RABIF, RABL3, RACK1, RAD1, RAD21, RAD23A, RAD23B, RAD50, RAD51, RAD51AP1, RAD51B, RAD51C, RAD54B, RAD9A, RAE1, RAF1, RALBP1, RALY, RAN, RANBP1, RANBP2,
RANBP6, RANGAP1, RAP1A, RAP1GDS1, RAP2A, RAPGEF6, RASAL2, RASSF3, RAVER1, RB1CC1, RBBP4, RBBP7, RBIS, RBKS, RBL1, RBM10, RBM12B, RBM14, RBM15, RBM17, RBM25, RBM26, RBM3, RBM33, RBM38,
RBM39, RBM4, RBM43, RBM5, RBM6, RBM7, RBM8A, RBMX, RBMXL1, RBX1, RC3H2, RCC1, RCC2, RCCD1, RCHY1, RCL1, RCN2, RDH10, RDM1, RELCH, RELL1, RETSAT, REV1, REX1BD, RFESD,
RFWD3, RFX5, RFX7, RGL2, RGS1, RHAG, RHBDD1, RHBDD3, RHBDF2, RHEB, RHOA, RHOB, RHOT2, RIBC1, RIDA, RIMBP3, RIMOC1, RINT1, RIOK1, RIOK2, RIPK3, RMI1, RMND5A, RMRP, RNASE6,
RNASEH2C, RND1, RNF10, RNF115, RNF135, RNF141, RNF145, RNF146, RNF151, RNF167, RNF168, RNF17, RNF19A, RNF19B, RNF34, RNF4, RNFT1, RNH1, RNMT, RNPC3, RNPS1, RNU11, RNU12, ROMO1, RP9,
RPA2, RPAIN, RPAP1, RPF1, RPIA, RPL10, RUMY1, SACK1E, SAXO6, SELENOH, SELENOI, SGF29, SHFL, SINHCAF, SLC33A2, SLC75A1, SLF2, SLX9, SPMAP1, TASOR, TEDC1, TEDC2, TEKTIP1, TENT2, TENT4A,
TESMIN, TIMM29, TLNRD1, TMT1A, TOGARAM1, TRMO, TSLIG3B, TSPOAP1, UQCC4, UTP4, VIRMA, WASHC4, YJU2

Gene list: POLR2AphosphoS5_MEL cell line_mm9_3
